# Rh deficiency syndrome

Organism: Caenorhabditis elegans
Source: Alliance of Genome Resources disease annotations
Evidence codes: IEA electronic annotation

A hemolytic anemia that is characterized by deficiency of Rh antigens, has material basis in homozygous or compound heterozygous mutation in the RHAG gene on chromosome 6p12.

Associated genes (2):
- rhr-2 (Ammonium transporter AmtB-like domain-containing protein): implicated via orthology, IEA based on RHAG (Hsa)
- rhr-1 (Ammonium transporter AmtB-like domain-containing protein): implicated via orthology, IEA based on RHAG (Hsa)

Identifier: DOID:0050641
Synonyms: RH-mod syndrome; RHN; Rh-null disease; RH-NULL HEMOLYTIC ANEMIA, REGULATOR TYPE; Rh-null, regulator type; Rh-null syndrome
Parent terms: is a syndrome; is a hemolytic anemia
